Organism: Mus musculus
Source: Enrichr library Allen Brain Atlas
Set type: genes expressed above or below the brain average in a brain structure
Resource: http://www.brain-map.org/

Up-regulated or higher (301):
4833439L19Rik, 4933427D14Rik, Abcb7, Abcc5, Abcd1, Abcf2, Acap3, Aco1, Acsl1, Actr8, Acvr1b, Adgrl1, Adra1a, Afap1l1, Afg1l, Akap6, Alas2, Amdhd1, Amigo1, Antxrl, Apba2, Apba3, Arfgef1, Arhgap25, Arl5c,
Asb7, Atg4c, Atp6v1h, Atxn7l3b, Baz2a, Blnk, Bnip3, Bpnt1, C12ORF45, C15ORF40, C17ORF59, C17ORF70, C17ORF96, C9ORF3, Cacnb4, Camk2g, Capzb, Cask, Ccdc25, CCL21, Ccnc, Cdh10, Cdipt, Cdk1, Cdk12,
Cenpb, Cggbp1, Chsy3, Clspn, Commd2, Coq9, Cox19, Cpped1, Creg2, Cwh43, Cxxc5, Cyfip2, Cyrib, D130043K22Rik, Dcaf8, Dennd4b, Dennd5b, Dhdds, Dkk2, Dkk3, Dnase1l2, Dnmbp, Dnttip1, Dpp9, Dpy19l1,
Drp2, Dr1, Dstn, Dusp3, Dut, Dyrk1a, E2f8, Echdc1, Egfl7, Egr4, Eif4g1, Emid1, Ephb6, Epn2, Ezh1, Faf2, Fam131b, FAM205A, Fam3c, Fat3, Fgfr1op2, Fhod3, Flrt1, Gbp5, Gdf1,
Gfra2, Gins1, Gipc1, Gk5, Gnl1, Gpank1, Gpcpd1, Gpr176, Gripap1, Grm3, Gtf2h3, Gtf2h5, H1f6, Hddc3, Hdhd5, Hdlbp, Hes1, Hgs, Hip1r, Hmmr, Hs3st2, Hspa4, Htr2a, Ide, Il17ra,
Inppl1, Irgq, Kash5, Kat2a, Kcnh7, Kcnq5, Kctd20, Kdm2a, KIAA1715, Klk9, Krt80, Lasp1, LOC100129361, Lratd2, Lrp1, Ly6e, Mapk10, Marchf5, Mbd5, Mbip, Lpcat4, Med11, Melk, Mettl9, Mib1,
Mllt3, Mmp17, Mphosph10, Mras, Mrpl48, Msl3, Myl4, Myo5a, Naa25, Nanos1, Ncbp2, Ndfip2, Ndst1, Ndufc2, Nipsnap2, Nlgn1, Nsun7, Nt5c, Ntm, Ntpcr, Nup35, Ociad2, Or56a3, OR7A17, Oxsm,
Pacc1, Pak5, Pclo, Pcnx2, Pdpk1, Pgam5, Phkg2, Pik3r1, Pir, Plekha2, Plpp7, Pmpca, Pou5f2, Ppa1, Ppfia3, Ppid, Ppm1k, Ppm1l, Ppme1, Ppp1ca, Ppp6r1, Prickle1, Psmb6, Psmd2, Psme4,
Psmg3, Ptf1a, Ptgs1, Ptp4a3, Rab11fip4, Rab39b, Rack1, Rapgef1, Rb1, Rbm18, Rbm6, Rgs11, Rgs13, Rint1, Rnf24, Rnf8, Rock1, Rock2, Rxfp2, SAA2-SAA4, Sart3, Satb1, Satb2, Sel1l, Sele,
Septin3, Serinc2, Setd7, Sgcz, Sgtb, Slc10a2, Slc1a2, Slc2a6, Slc35b4, SLC35E2B, Slc7a1, Slfn5, Slitrk5, Slx4, Smap1, Smpd1, Smyd3, Snx13, Spg7, Spire1, Ssbp3, St6gal2, Stac2, Sulf2, Susd5,
Syt12, Sytl2, Tada3, Tbc1d24, Tbrg1, Tex28, Tfec, Thap4, Ticam2, Tlr2, Tmed9, Tmeff1, Tmem14a, Tmem33, Tmem45a, Tmem63c, Tmem64, Tnfrsf11a, Tnfrsf8, Tnpo2, Tomm34, Tpd52, Trak2, Trim26, Trim35,
Ttc7, Ttll11, Tubgcp6, Tyrobp, Ube2e2, Ubxn6, Usp14, Usp32, Vapa, Vmp1, Vps29, Vps37a, Vps41, Vps8, Wdr4, Wnt10a, Wwc1, Yipf1, Zc3h6, Zfp637, Zfp74, Zfyve21, ZNF226, ZNF43, ZNF471,
ZNF773

Down-regulated or lower (300):
A2m, ACSM2A, Adam28, Adcy4, Ak8, Aldh9a1, Amdhd2, Amigo2, Amy2b, Anxa2, Apool, Aqp4, Art4, Tat, Atf3, Atp11a, Atp13a4, Atp5pf, Avil, Baiap3, Bet1, Birc5, Btbd16, Btd, Btg1,
C1ql2, C21ORF62, C22ORF23, C2ORF61, Cachd1, Calb2, Casp9, Cav1, Ccdc106, Ccdc137, Ccne2, Ccrl2, Cd74, Cdc45, Cdkal1, Cep70, Cgnl1, Cgrrf1, Chpt1, Clcc1, Clic6, Clptm1l, Clrn3, Col5a2, Col9a1,
Cpt1a, Creb3l1, Crygc, Cstb, Cyp26b1, Cyp2e1, Cysltr1, Ddc, Decr1, Dlk1, Dlx2, Dppa4, Dsp, Ece2, Ecel1, Efemp2, Elf2, Ell3, Elof1, Emg1, Eml6, Eno4, Ets1, F3, Fam76b,
Fancc, Fbln1, Fgd5, Fgf21, Frem2, Gabrq, Galm, Gast, Get1, Gfap, Gfra1, Gja1, Gkap1, Glb1l3, Glo1, Glra3, Gpc3, Gphn, Gpr108, Grap2, Grb10, Gtf3c2, Ngb, Hand1, Hck,
Higd1a, Hmgcs2, Hopx, Hsd17b2, Htr2c, Idh2, Ifi35, Igf2, Ikzf1, Il13ra1, Il17rb, Il17rc, Il7r, Impg1, Insl5, Iqcf1, Isl1, Itga3, Itih3, Izumo3, Jarid2, Jmjd8, Junb, Jund, Kcnj16,
Klhl25, Krt25, Krt84, Lcn9, Lctl, Ldlr, Letmd1, LGALS9B, Lhfpl3, Lhx5, Limd1, Lmbr1l, Lmo1, Lmo2, Lmx1b, Lrig1, Lrrc42, Mageh1, Magel2, Ebf3, Masp2, Matn3, Mcm2, Mdk, Mettl21a,
Mgp, Micall2, Mki67, Mlc1, Mmel1, Mmp9, Msx1, Mustn1, Mylk, N4bp2, Naga, Nek5, Nrf1, Nfe2l2, Nfil3, Nfyc, Nid2, Nkain2, Myc, Nr1h3, Nr2e3, Nrp2, Nts, Nubpl, Nutf2,
Oaz2, Oprm1, Or11h6, Orc3, Os9, P2rx6, Pacrgl, Pafah1b3, Palb2, Parvg, Pcdha7, Pcsk6, Pde1c, Pde6b, Pdk4, Peg10, Peli2, Phactr2, Phox2a, Pigt, Pik3ap1, Pla2g10, Pla2g12a, Pla2g7, Plcb3,
Plcd1, Plxnc1, Pnma3, Pofut2, Prdx6, Prkab1, Prrx2, Prss37, Prss42, Ptger1, Rab3il1, Rbpms2, Rcan3, Rec8, Ret, Rftn1, Rfx3, Rgs1, Rpap2, Rpusd4, Rsu1, Rwdd2b, Rxrb, Sdc2, Sdc4,
Sec31b, Sell, Serpinf1, Serping1, Serpinh1, Sft2d2, Sh2d1b1, Shh, Shq1, Slamf9, Slc12a7, Slc13a3, Slc17a2, Slc17a6, Slc18a2, Slc25a24, Slc2a4, Slc35d2, Slc43a1, Slc4a9, Slc5a3, Slc6a3, Slc6a4, Slc6a9, Sncaip,
Snx22, Snx4, Socs6, Sox13, Sparc, Spink8, Spint2, Spo11, Stat1, Stat3, Stk32a, Suv39h2, Sytl3, Tacr3, Taf13, Tbc1d4, Tex11, Tfpi, Timm50, Tlr1, Tmem106c, Tmem176a, Tmem45b, Tmprss11d, Tnip3,
Trim28, Trpm3, Tspan8, Tstd1, Tulp4, Ucp2, Ung, Vat1l, Vav1, Vil1, Vpreb3, Vwa1, Wnt2b, Xrcc3, Zbtb20, Zbtb41, Zdhhc4, Zfhx3, Zfp263, Zfp423, Zfp474, Zfp521, Zfp879, ZNF627, Znhit6

Gene list: sublayer 6a of FCx
